Organism: Homo sapiens
Source: Gene Ontology annotations
Aspect: biological process
Evidence codes: IDA direct assay; IEA electronic annotation; IMP mutant phenotype

Genes annotated directly (7):
- BAD (BCL2 associated agonist of cell death): involved in, IDA PMID:18676776
- NFKB1 (nuclear factor kappa B subunit 1): involved in, IMP (occurs in aortic smooth muscle cell) PMID:22357537
- CHRNA2 (cholinergic receptor nicotinic alpha 2 subunit): involved in, IEA
- NTRK1 (neurotrophic receptor tyrosine kinase 1): involved in, IEA
- TNF (tumor necrosis factor): involved in, IDA PMID:18676776
- B2M (beta-2-microglobulin): involved in, IMP (occurs in epithelial cell of lung) PMID:28213472
- RELA (RELA proto-oncogene, NF-kB subunit): involved in, IMP (occurs in aortic smooth muscle cell) PMID:22357537

GO term: cellular response to nicotine
Any process that results in a change in state or activity of a cell (in terms of movement, secretion, enzyme production, gene expression, etc.) as a result of a nicotine stimulus.
Identifier: GO:0071316
Parent terms: is a response to nicotine; is a cellular response to chemical stimulus
